Gene set: TG(14:1(9Z)/24:1(15Z)/20:3n6)
Species: Homo sapiens
Database: Harmonizome dataset HMDB Metabolites of Enzymes
Link: http://www.hmdb.ca/metabolites/HMDB48057
Set type: metabolite
Association: protein-metabolite associations by manual literature curation
Measurement: association by literature curation

Genes (34):
- DGAT1 (diacylglycerol O-acyltransferase 1)
- CES1 (carboxylesterase 1)
- CPT1A (carnitine palmitoyltransferase 1A)
- MOGAT2 (monoacylglycerol O-acyltransferase 2)
- PNLIPRP2 (pancreatic lipase related protein 2 (gene/pseudogene))
- APOC3 (apolipoprotein C3)
- MOGAT3 (monoacylglycerol O-acyltransferase 3)
- DGAT2 (diacylglycerol O-acyltransferase 2)
- LPL (lipoprotein lipase)
- APOA5 (apolipoprotein A5)
- CEL (carboxyl ester lipase)
- CPT1B (carnitine palmitoyltransferase 1B)
- P4HB (prolyl 4-hydroxylase subunit beta)
- MOGAT1 (monoacylglycerol O-acyltransferase 1)
- PNLIPRP1 (pancreatic lipase related protein 1)
- CD36 (CD36 molecule (CD36 blood group))
- MTTP (microsomal triglyceride transfer protein)
- LIPA (lipase A, lysosomal acid type)
- PNPLA4 (patatin like domain 4, phospholipase and triacylglycerol lipase)
- PNLIP (pancreatic lipase)
- APOA1 (apolipoprotein A1)
- APOB (apolipoprotein B)
- LIPC (lipase C, hepatic type)
- CPT2 (carnitine palmitoyltransferase 2)
- PLB1 (phospholipase B1)
- LIPE (lipase E, hormone sensitive type)
- LIPG (lipase G, endothelial type)
- APOE (apolipoprotein E)
- CETP (cholesteryl ester transfer protein)
- APOA4 (apolipoprotein A4)
- SLC27A1 (solute carrier family 27 member 1)
- PNPLA3 (patatin like domain 3, 1-acylglycerol-3-phosphate O-acyltransferase)
- LIPF (lipase F, gastric type)
- MGLL (monoglyceride lipase)
